WP475 Irinotecan Pathway
Mus musculus, miEAA, miRWalk Pathways mature

microRNAs (4):
mmu-miR-26a-5p, mmu-miR-30e-5p, mmu-miR-425-5p, mmu-miR-9-5p
